# negative regulation of G1 to G0 transition

Organism: Rattus norvegicus
Source: Gene Ontology annotations
Aspect: biological process
Evidence codes: ISO sequence orthology

Any process that stops, prevents or reduces the frequency, rate or extent of G1 to G0 transition.

Genes annotated directly (1):
- Tp53 (tumor protein p53): involved in, ISO

Identifier: GO:1903451
Synonyms: down regulation of establishment of cell quiescence; down regulation of G1 to G0 transition; down regulation of G1/G0 transition; down-regulation of establishment of cell quiescence; down-regulation of G1 to G0 transition; down-regulation of G1/G0 transition
Parent terms: is a negative regulation of cell cycle process; is a regulation of G1 to G0 transition
Regulates: negatively regulates G1 to G0 transition
